dorsal habenular nucleus
Danio rerio, ZFIN single-gene phenotypes, by affected structure or process

Habenular nucleus where the efferent projections innervate the interpeduncular nucleus.  The dorsal habenula is structurally homologous to the mammalian medial habenula.

Identifier: ZFA:0000197
Synonyms: dorsal habenular nuclei; dorsal nuclei
Parent terms: is a brain nucleus; part of habenula
Aspect: zebrafish anatomy

Genes whose perturbation gives this phenotype (9):
- bsx (brain specific homeobox): (left side increased amount) bsx<m1376/m1376> ZDB-PUB-211211-14; (axon target recognition decreased process quality) bsx<m1376/m1376>; zf15Tg/zf15Tg; zf177Tg/zf177Tg ZDB-PUB-211211-14; (spatial pattern) bsx<m1376/m1376>; zf15Tg/zf15Tg; zf177Tg/zf177Tg ZDB-PUB-211211-14; 1 more
- daam1a (dishevelled associated activator of morphogenesis 1a): (neuron projection decreased amount) rw0110bTg + MO2-daam1a ZDB-PUB-130927-28; (neuron projection terminus incomplete structure) WT + MO2-daam1a ZDB-PUB-130927-28; (neuron morphology) WT + MO2-daam1a ZDB-PUB-130927-28
- fgf8a (fibroblast growth factor 8a): (poorly differentiated) fgf8a<x15/x15> ZDB-PUB-140913-6
- sec61a1a (SEC61 translocon subunit alpha 1a): (lateral region has extra parts of type neuron) sec61a1a<c163/c163> (AB) ZDB-PUB-111011-18; (neuron spatial pattern) sec61a1a<c163/c163> (AB) ZDB-PUB-111011-18; (medial region has fewer parts of type neuron) sec61a1a<c163/c163> (AB) ZDB-PUB-111011-18; 2 more
- smo (smoothened, frizzled class receptor): (absent) smo<hi1640Tg/hi1640Tg> ZDB-PUB-170618-19
- sox1a (SRY-box transcription factor 1a): (left side physical object quality) sox1a<ups8/ups8>; u711Tg; zf104Tg (AB/TL) ZDB-PUB-190803-12; (left side decreased amount) sox1a<ups8/ups8>; u711Tg; zf104Tg (AB/TL) ZDB-PUB-190803-12; (left side increased amount) sox1a<ups8/ups8>; u711Tg; zf104Tg (AB/TL) ZDB-PUB-190803-12; 1 more
- tbx2b (T-box transcription factor 2b): (right side has extra parts of type neuron) AB + MO1-tbx2b ZDB-PUB-111011-18; (lateral region has extra parts of type neuron) AB + MO1-tbx2b ZDB-PUB-111011-18
- ulk2 (unc-51 like autophagy activating kinase 2): (dendrite decreased volume) AB + MO2-ulk2 ZDB-PUB-110713-37
- wls (Wnt ligand secretion mediator): (decreased distribution) wls<c186/c186>; nns11Tg; zf511Tg ZDB-PUB-170618-19; (decreased amount) wls<c186/c186>; nns11Tg; zf511Tg ZDB-PUB-170618-19; (decreased distribution) wls<c186/c186> (AB) ZDB-PUB-150628-4; 2 more
